GO term: cell periphery
Species: Bos taurus
Database: Gene Ontology annotations
Description: The broad region around and including the plasma membrane of a cell, encompassing the cell cortex (inside the cell), the plasma membrane, and any external encapsulating structures.
Identifier: GO:0071944
Parent terms: is a cellular anatomical structure
Child terms with annotated genes: plasma membrane (4828); cell cortex (191)
Aspect: cellular component
Further genes annotated only to more specific terms: 4834
Evidence codes: IBA biological aspect of ancestor; IDA direct assay; IEA electronic annotation; ISS sequence or structural similarity

Genes annotated directly (10):
- NPHS1 (NPHS1 adhesion molecule, nephrin): is active in, IEA
- SLC1A1 (solute carrier family 1 member 1): located in, IDA (part of endothelial cell; part of brain) PMID:22392649
- NME2 (NME/NM23 nucleoside diphosphate kinase 2): located in, ISS; IEA
- THSD1 (thrombospondin type 1 domain containing 1): is active in, IBA
- ITGB1BP1 (integrin subunit beta 1 binding protein 1): is active in, IBA | located in, ISS; IEA
- NHERF1 (NHERF family PDZ scaffold protein 1): located in, ISS; IEA
- CIB1 (calcium and integrin binding 1): located in, ISS; IEA
- ADIPOQ (adiponectin, C1Q and collagen domain containing): located in, ISS
- SNORC (secondary ossification center associated regulator of chondrocyte maturation): is active in, IBA | located in, IEA
- CTNNB1 (catenin beta 1): located in, ISS

Genes annotated directly: located in, IEA (76):
- CORO1B (coronin 1B)
- EPB42 (erythrocyte membrane protein band 4.2)
- KRT14 (keratin 14)
- CD34 (CD34 molecule)
- SLC12A2 (solute carrier family 12 member 2)
- FYN (FYN proto-oncogene, Src family tyrosine kinase)
- A0A3Q1MIT3
- A0A3Q1MU51
- A0A3Q1LWV8
- KRT19 (keratin 19)
- A0A3Q1LUE9
- A0A3Q1LXG6
- G5E5V1
- RHOA (ras homolog family member A)
- A0A3Q1MS75
- SLC2A13 (solute carrier family 2 member 13)
- G3MZE0
- SLC8A1 (solute carrier family 8 member A1)
- PECAM1 (platelet and endothelial cell adhesion molecule 1)
- VANGL2 (VANGL planar cell polarity protein 2)
- ITCH (itchy E3 ubiquitin protein ligase)
- A0ABI0NSL7
- ACTG2 (actin gamma 2, smooth muscle)
- STK26 (serine/threonine kinase 26)
- SYNPO (synaptopodin)
- A0ABI0NQF6
- PLEKHH2 (pleckstrin homology, MyTH4 and FERM domain containing H2)
- A0AAA9TUD4
- A0ABI0NUD1
- DLG4 (discs large MAGUK scaffold protein 4)
- ANK1 (ankyrin 1)
- KRT18 (keratin 18)
- LYVE1 (lymphatic vessel endothelial hyaluronan receptor 1)
- NOX4 (NADPH oxidase 4)
- EXOC2 (exocyst complex component 2)
- FBLIM1 (filamin binding LIM protein 1)
- ORAI1 (ORAI calcium release-activated calcium modulator 1)
- A0ABI0P321
- EXOC8 (exocyst complex component 8)
- SLC1A3 (solute carrier family 1 member 3)
- EFNA5 (ephrin A5)
- TACR3 (tachykinin receptor 3)
- FERMT1 (FERM domain containing kindlin 1)
- NOTCH1 (notch receptor 1)
- MPP1 (MAGUK p55 scaffold protein 1)
- A0A3Q1MIN7
- PRKCE (protein kinase C epsilon)
- INHBB (inhibin subunit beta B)
- AXIN1 (axin 1)
- PGCKA1 (PDCD10 and GCKIII kinases associated 1)
- CDC42 (cell division cycle 42)
- G5E604
- TSPAN18 (tetraspanin 18)
- A0ABI0P000
- ODAM (odontogenic, ameloblast associated)
- CDH5 (cadherin 5)
- A0A3Q1LI44
- MSN (moesin)
- UTRN (utrophin)
- A0ABI0NKZ3
- G3N2D7
- SLC24A3 (solute carrier family 24 member 3)
- CSNK1G3 (casein kinase 1 gamma 3)
- FUT4 (fucosyltransferase 4)
- A0A3Q1LSF0
- SLC12A5 (solute carrier family 12 member 5)
- SMOC2 (SPARC related modular calcium binding 2)
- CHRNA2 (cholinergic receptor nicotinic alpha 2 subunit)
- TUBB3 (tubulin beta 3 class III)
- PTPRC (protein tyrosine phosphatase receptor type C)
- SLC24A4 (solute carrier family 24 member 4)
- NKD2 (NKD inhibitor of WNT signaling pathway 2)
- TACR1 (tachykinin receptor 1)
- EPPK1 (epiplakin 1)
- G3X7I5
- KDR (kinase insert domain receptor)
